Organism: Gallus gallus
Source: Gene Ontology annotations
Aspect: biological process
Evidence codes: IBA biological aspect of ancestor; IEA electronic annotation

Genes annotated directly (3):
- ANKFY1 (ankyrin repeat and FYVE domain containing 1): involved in, IBA; IEA
- AP4M1 (adaptor-related protein complex 4, mu 1 subunit): involved in, IBA; IEA
- CCDC91 (coiled-coil domain containing 91): involved in, IBA; IEA

Genes annotated directly: involved in, IEA (9):
- AP1G1 (adaptor related protein complex 1 gamma 1 subunit)
- EHD3 (EH domain containing 3)
- GAK (cyclin G associated kinase)
- IGF2R (insulin like growth factor 2 receptor)
- LAMP1 (lysosomal associated membrane protein 1)
- LAPTM5 (lysosomal protein transmembrane 5)
- M6PR (mannose-6-phosphate receptor, cation dependent)
- RBSN (rabenosyn, RAB effector)
- SORT1 (sortilin 1)

GO term: Golgi to lysosome transport
The directed movement of substances from the Golgi to lysosomes.
Identifier: GO:0090160
Parent terms: is a Golgi to vacuole transport; is a lysosomal transport; is a cytosolic transport
